Organism: Canis lupus familiaris
Source: Gene Ontology annotations
Aspect: biological process
Evidence codes: IBA biological aspect of ancestor; IEA electronic annotation

Genes annotated directly (2):
- OS9: involved in, IEA; IBA
- ERLEC1: involved in, IEA; IBA

Genes annotated directly: involved in, IBA; IEA (12):
AMFR, ATF6, CDK5RAP3, DERL3, HERPUD1, HERPUD2, PARP16, SELENOS, SERP1, SERP2, TMTC4, YOD1

Genes annotated directly: involved in, IEA (19):
- ATF6B (activating transcription factor 6 beta)
- RNF7 (ring finger protein 7)
- EIF2AK3 (eukaryotic translation initiation factor 2 alpha kinase 3)
- DDIT3 (DNA damage inducible transcript 3)
- BCL7B (BAF chromatin remodeling complex subunit BCL7B)
- PTPN1 (protein tyrosine phosphatase non-receptor type 1)
- ERN1
- CREB3 (cAMP responsive element binding protein 3)
- AATF (apoptosis antagonizing transcription factor)
- WFS1 (wolframin ER transmembrane glycoprotein)
- XBP1 (X-box binding protein 1)
- QRICH1 (glutamine rich 1)
- ERN2
- HYOU1 (hypoxia up-regulated 1)
- HSPA5 (heat shock protein family A (Hsp70) member 5)
- STUB1 (STIP1 homology and U-box containing protein 1)
- ATF3 (activating transcription factor 3)
- VAPB (VAMP associated protein B and C)
- ATF4 (activating transcription factor 4)

Genes annotated directly: involved in, IBA (5):
- TMBIM4 (transmembrane BAX inhibitor motif containing 4)
- PARP6 (poly(ADP-ribose) polymerase family member 6)
- EDEM2 (ER degradation enhancing alpha-mannosidase like protein 2)
- EDEM3 (ER degradation enhancing alpha-mannosidase like protein 3)
- ERO1A

Further genes annotated to more specific terms (6):
DNAJC10 EIF2S1 MANF NFE2L2 RPAP2 TSLIG1

GO term: endoplasmic reticulum unfolded protein response
The series of molecular signals generated as a consequence of the presence of unfolded proteins in the endoplasmic reticulum (ER) or other ER-related stress; results in changes in the regulation of transcription and translation.
Identifier: GO:0030968
Synonyms: ER unfolded protein response; erUPR
Parent terms: is a response to endoplasmic reticulum stress; is a intracellular signal transduction; part of cellular response to unfolded protein
Child terms with annotated genes: IRE1-mediated unfolded protein response (8); PERK-mediated unfolded protein response (6); ATF6-mediated unfolded protein response (1)
